Organism: Danio rerio
Source: Gene Ontology annotations
Aspect: biological process
Evidence codes: IBA biological aspect of ancestor; IGI genetic interaction; IMP mutant phenotype

Genes annotated directly (3):
- brinp3b (BMP/retinoic acid inducible neural specific 3b): involved in, IBA
- irx1a (iroquois homeobox 1a): acts upstream of or within, IMP PMID:17685478
- hgfa (hepatocyte growth factor a): acts upstream of or within, IGI with ZFIN:ZDB-MRPHLNO-100420-3, ZFIN:ZDB-MRPHLNO-100420-4 PMID:19732764

Further genes annotated to more specific terms (80):
agtpbp1, atg4da, atoh1c, atxn7, axin1, cars2, cdk5r1b, cfdp1, clp1, coro1a, cox5ab, dcc, dla, dlc, dld, dpysl2b, draxina, draxinb, drd4a, dtymk, evx1, ewsr1a, ewsr1b, fezf2, foxn4,
gan, gata2a, gata3, gli1, htt, igf1ra, igf1rb, insm1a, isl1a, kctd13, kif22, kifbp, klc1a, lef1, lgr4, lhx1a, lhx3, lhx4, lhx8b, mapk3, med12, mib1, mnx2b, mycbp2, ndnf,
neurog1, nkx2-9, nkx2.2a, nkx6-2, notch1a, notch1b, nsfa, otpb, pals1a, ppp4ca, prdm12b, prdm13, prox1a, ptf1a, scgn, sfpq, shha, slit3, smo, sox2, spast, sulf2a, supt5h, tal2, tbx6,
tlcd3ba, zc4h2, zdhhc16a, zgc:110006, znf488

GO term: central nervous system neuron differentiation
The process in which a relatively unspecialized cell acquires specialized features of a neuron whose cell body resides in the central nervous system.
Identifier: GO:0021953
Parent terms: is a neuron differentiation; part of central nervous system development
Child terms with annotated genes: ventral spinal cord interneuron differentiation (19); spinal cord motor neuron differentiation (21); spinal cord association neuron differentiation (3); commissural neuron differentiation in spinal cord (2); cerebellar Purkinje cell differentiation (5); cerebellar granule cell differentiation (4); forebrain neuron differentiation (12); central nervous system neuron development (31); amacrine cell differentiation (3)
